Organism: Homo sapiens
Source: Alliance of Genome Resources disease annotations
Evidence codes: IAGP association of genotype and phenotype; IEA electronic annotation

Associated genes (11):
- AARS1 (alanyl-tRNA synthetase 1): implicated, IAGP
- FBP2 (fructose-bisphosphatase 2): implicated, IAGP
- EIF2S1 (eukaryotic translation initiation factor 2 subunit alpha): implicated via orthology, IEA based on SUI2 (Sce)
- EIF2S3 (eukaryotic translation initiation factor 2 subunit gamma): implicated via orthology, IEA based on GCD11 (Sce)
- CLCN2 (chloride voltage-gated channel 2): implicated via orthology, IEA based on Clcn2 (Mmu)
- SDHA (succinate dehydrogenase complex flavoprotein subunit A): implicated via orthology, IEA based on SDH1 (Sce)
- POLR1D (RNA polymerase I and III subunit D): implicated via orthology, IEA based on RPC19 (Sce)
- DARS2 (aspartyl-tRNA synthetase 2, mitochondrial): implicated via orthology, IEA based on MSD1 (Sce)
- ACER3 (alkaline ceramidase 3): implicated via orthology, IEA based on YDC1 (Sce), YPC1 (Sce)
- EIF2S2 (eukaryotic translation initiation factor 2 subunit beta): implicated via orthology, IEA based on SUI3 (Sce)
- EIF2S3B (eukaryotic translation initiation factor 2 subunit gamma B): implicated via orthology, IEA based on GCD11 (Sce)

Further genes annotated to more specific terms (65):
AARS2 ABCD1 ABCD2 ABCD3 ACBD5 ACOX1 ACSBG1 ACSBG2 AIMP1 AIMP2 AQP4 ASPA ATP11A CLDN11 CNP CSF1R CST3 DEGS1 EIF2B1 EIF2B2 EIF2B3 EIF2B4 EIF2B5 ELOVL1 ELOVL7
EPRS1 GFAP GJC2 GPRC5B HEPACAM HIKESHI HSPD1 HTRA1 HYCC1 HYCC2 LAMB1 LMNB1 LSM7 MAL MLC1 MMP10 MMP2 MMP9 NKX6-2 NOTCH3 PEX5 PLP1 POLR1A POLR1C POLR3A
POLR3B POLR3K PYCR2 RARS1 RNASET2 RNF220 SLC35B2 SOD2 TIMP1 TMEM106B TMEM163 TMEM63A TUBB4A UFM1 VPS11

Disease: leukodystrophy
A cerebral degeneration characterized by dysfunction of the white matter of the brain.
Identifier: DOID:10579
Parent terms: is a cerebral degeneration
Child terms with annotated genes: adult onset demyelinating leukodystrophy (1); hypomyelinating leukodystrophy (29); leukoencephalopathy with vanishing white matter (5); progressive leukoencephalopathy with ovarian failure (1); adult-onset leukoencephalopathy without lacunae (1); early childhood-onset progressive leukodystrophy (1); autosomal dominant adult-onset leukodystrophy without amyloid angiopathy (1); leukodystrophy and cerebellar atrophy (1); spastic ataxia 8 (1); megalencephalic leukoencephalopathy with subcortical cysts (4); adult-onset leukoencephalopathy with axonal spheroids and pigmented glia (1); retinal dystrophy with leukodystrophy (1); RNASET2-deficient cystic leukoencephalopathy (1); adrenoleukodystrophy (13); CADASIL (2); Canavan disease (2); Alexander disease (1)
